# GOBP_TOXIN_CATABOLIC_PROCESS

Organism: Homo sapiens
Source: MSigDB 2026.2.Hs, GO biological process

toxin catabolic process

Members (8):
AKR7A2, AKR7A3, AKR7L, GSTA5, NFE2L2, PRKCE, UGT1A10, UGT1A7

Exact source: GO:0009407
